Organism: Homo sapiens
Source: Enrichr library Rummagene signatures
Set type: gene sets mined from supplementary tables of open-access papers
Resource: https://rummagene.com/

Labelled up (42):
- ABCA13 (ATP binding cassette subfamily A member 13)
- ADH7 (alcohol dehydrogenase 7 (class IV), mu or sigma polypeptide)
- AKR1B10 (aldo-keto reductase family 1 member B10)
- AKR1B15 (aldo-keto reductase family 1 member B15)
- ALDH3A1 (aldehyde dehydrogenase 3 family member A1)
- APOBEC3B (apolipoprotein B mRNA editing enzyme catalytic subunit 3B)
- APOBEC3D (apolipoprotein B mRNA editing enzyme catalytic subunit 3D)
- APOBEC3F (apolipoprotein B mRNA editing enzyme catalytic subunit 3F)
- APOBEC3G (apolipoprotein B mRNA editing enzyme catalytic subunit 3G)
- APOBEC3H (apolipoprotein B mRNA editing enzyme catalytic subunit 3H)
- CAPNS2 (calpain small subunit 2)
- CX3CL1 (C-X3-C motif chemokine ligand 1)
- CYP2S1 (cytochrome P450 family 2 subfamily S member 1)
- CYP4X1 (cytochrome P450 family 4 subfamily X member 1)
- DAPL1 (death associated protein like 1)
- DMRT2 (doublesex and mab-3 related transcription factor 2)
- DSC3 (desmocollin 3)
- EGFL6 (EGF like domain multiple 6)
- EYA2 (EYA transcriptional coactivator and phosphatase 2)
- FAT2 (FAT atypical cadherin 2)
- FOXN1 (forkhead box N1)
- GABRP (gamma-aminobutyric acid type A receptor subunit pi)
- KBTBD12 (kelch repeat and BTB domain containing 12)
- KLF4 (KLF transcription factor 4)
- KRT13 (keratin 13)
- KRT15 (keratin 15)
- KRT5 (keratin 5)
- NDRG4 (NDRG family member 4)
- P2RY1 (purinergic receptor P2Y1)
- PAX9 (paired box 9)
- PIR (pirin)
- PMAIP1 (phorbol-12-myristate-13-acetate-induced protein 1)
- PRSS12 (serine protease 12)
- SERPINB13 (serpin family B member 13)
- SOX2 (SRY-box transcription factor 2)
- SUSD4 (sushi domain containing 4)
- SYCP2 (synaptonemal complex protein 2)
- SYNGR3 (synaptogyrin 3)
- TMPRSS4 (transmembrane serine protease 4)
- TNFSF10 (TNF superfamily member 10)
- TRIM59 (tripartite motif containing 59)
- ZFR2 (zinc finger RNA binding protein 2)

Gene set: PMC9556651-Table 1.docx-0-Up-regulated Genes
Study: PMC9556651
